Organism: Drosophila melanogaster
Source: Alliance of Genome Resources disease annotations
Evidence codes: IEA electronic annotation

Associated genes (351):
- X11Lbeta: implicated via orthology, IEA based on Apba2 (Mmu)
- Dhc64C: marker via orthology, IEA based on DYNC1H1 (Hsa)
- Drip: marker via orthology, IEA based on AQP4 (Hsa)
- srl: marker via orthology, IEA based on PPARGC1A (Hsa) | implicated via orthology, IEA based on Ppargc1a (Rno)
- CG18258: implicated via orthology, IEA based on LIPC (Hsa), LPL (Hsa); IEA based on LPL (Hsa) | marker via orthology, IEA based on LPL (Hsa)
- ND-B12: marker via orthology, IEA based on NDUFB3 (Hsa)
- AIF: marker via orthology, IEA based on AIFM1 (Hsa)
- Sod2: implicated via orthology, IEA based on SOD2 (Hsa), SOD2 (Sce)
- Dop1R2: implicated via orthology, IEA based on ADRA1A (Hsa)
- Uch (Ubiquitin carboxy-terminal hydrolase): implicated via orthology, IEA based on UCHL1 (Hsa)
- eEF1alpha1: marker via orthology, IEA based on EEF1A2 (Hsa)
- CG32264: marker via orthology, IEA based on PHACTR2 (Hsa)
- Psn: implicated, CEA (Psn<S048015a>) PMID:20631179; CEA (Psn<S049314a>) PMID:20631179; CEA (Psn<B3>) PMID:20631179; 20 more | implicated via orthology, IEA based on PSEN1 (Hsa), PSEN2 (Hsa), Psen1 (Mmu), psen1 (Dre), sel-12 (; IEA based on PSEN2 (Hsa)
- CG10104 (uncharacterized protein): implicated via orthology, IEA based on CTSD (Hsa)
- Ass (Argininosuccinate synthase): marker via orthology, IEA based on ASS1 (Hsa)
- Mtpalpha: marker via orthology, IEA based on HADHA (Hsa)
- slbo: marker via orthology, IEA based on CEBPA (Hsa), CEBPB (Hsa)
- Hsc70-5 (Heat shock protein 70 cognate 5): marker via orthology, IEA based on HSPA9 (Hsa)
- Nmdar1: marker via orthology, IEA based on GRIN1 (Hsa)
- Shawl: marker via orthology, IEA based on KCNC4 (Hsa)
- Apc2: marker via orthology, IEA based on APC (Hsa)
- CG10116: marker via orthology, IEA based on LPL (Hsa) | implicated via orthology, IEA based on LPL (Hsa); IEA based on LIPC (Hsa), LPL (Hsa)
- Gss1: implicated via orthology, IEA based on GSS (Hsa)
- Hsp60B: implicated via orthology, IEA based on Hspd1 (Rno) | marker via orthology, IEA based on HSPD1 (Hsa)
- mre11 (meiotic recombination 11): marker via orthology, IEA based on MRE11 (Hsa)
- Gabat: implicated via orthology, IEA based on ABAT (Hsa)
- Eno: implicated via orthology, IEA based on ENO1 (Hsa)
- ND-B14: marker via orthology, IEA based on NDUFA6 (Hsa)
- Nrg: marker via orthology, IEA based on L1CAM (Hsa)
- igl: marker via orthology, IEA based on NRGN (Hsa)
- COX7CL: marker via orthology, IEA based on COX7C (Hsa)
- CtsL2: marker via orthology, IEA based on CTSS (Hsa)
- kuz: marker via orthology, IEA based on Adam10 (Rno)
- 5-HT1A: marker via orthology, IEA based on HTR1A (Hsa)
- Drice: marker via orthology, IEA based on CASP3 (Hsa), Casp3 (Rno)
- Cdk5alpha: implicated via orthology, IEA based on CDK5R1 (Hsa)
- Galphas: marker via orthology, IEA based on GNAS (Hsa)
- Fas2: marker via orthology, IEA based on Ncam1 (Rno)
- ChAT: implicated via orthology, IEA based on CHAT (Hsa) | marker via orthology, IEA based on Chat (Rno)
- Spn88Ea: marker via orthology, IEA based on AGT (Hsa) | implicated via orthology, IEA based on Serpinf1 (Rno)
- eEF1alpha2: marker via orthology, IEA based on EEF1A2 (Hsa)
- Rpt6R: implicated via orthology, IEA based on RPT6 (Sce)
- 5-HT2B: implicated via orthology, IEA based on Htr2a (Rno)
- Hrb87F (Heterogeneous nuclear ribonucleoprotein at 87F): marker via orthology, IEA based on HNRNPA1 (Hsa), HNRNPA2B1 (Hsa)
- Spn42Da: implicated via orthology, IEA based on SERPINE2 (Hsa)
- CanB2: implicated via orthology, IEA based on PPP3R1 (Hsa)
- ATPsyndelta: marker via orthology, IEA based on ATP5F1D (Hsa)
- alphaTub84B: implicated via orthology, IEA based on TUB3 (Sce)
- Cyp6g1: implicated via orthology, IEA based on ERG11 (Sce)
- Kul: marker via orthology, IEA based on Adam10 (Rno)
- Hsp83: marker via orthology, IEA based on HSP90AA1 (Hsa)
- Cyp6a19: implicated via orthology, IEA based on ERG11 (Sce)
- ATPsynGL: marker via orthology, IEA based on ATP5MG (Hsa)
- nbs: marker via orthology, IEA based on NBN (Hsa)
- Cyp6d4: implicated via orthology, IEA based on ERG11 (Sce)
- Cyp6a8: implicated via orthology, IEA based on ERG11 (Sce)
- alphaTub84D: implicated via orthology, IEA based on TUB3 (Sce)
- nAChRalpha6: marker via orthology, IEA based on CHRNA7 (Hsa)
- Acer: implicated via orthology, IEA based on Ace (Rno)
- Spn42Dd: implicated via orthology, IEA based on Serpinf1 (Rno) | marker via orthology, IEA based on AGT (Hsa)
- scu: marker via orthology, IEA based on HSD17B10 (Hsa)
- Fadd: marker via orthology, IEA based on FADD (Hsa)
- CG13282 (uncharacterized protein): marker via orthology, IEA based on LPL (Hsa) | implicated via orthology, IEA based on LIPC (Hsa), LPL (Hsa); IEA based on LPL (Hsa)
- HtrA2: marker via orthology, IEA based on HTRA2 (Hsa)
- B-H1: marker via orthology, IEA based on BARHL1 (Hsa)
- bib: marker via orthology, IEA based on AQP4 (Hsa)
- Irp-1A: implicated via orthology, IEA based on IREB2 (Hsa)
- Octbeta2R: implicated via orthology, IEA based on ADRB3 (Hsa)
- Nepl13: marker via orthology, IEA based on Mme (Rno) | implicated via orthology, IEA based on Mme (Mmu)
- 5-HT1B: marker via orthology, IEA based on HTR1A (Hsa)
- ATPsynG: marker via orthology, IEA based on ATP5MG (Hsa)
- tefu: marker via orthology, IEA based on ATM (Hsa)
- Eph: marker via orthology, IEA based on EPHA4 (Hsa)
- Drp1: marker via orthology, IEA based on DNM1L (Hsa)
- Pak (p21-activated kinase): marker via orthology, IEA based on PAK1 (Hsa)
- Appl: implicated, CEA (P{TRiP.JF02878}unspecified) PMID:28336338; CEA (Appl<d>) PMID:25609621; CEA (P{UAS-Appl.Aβ}unspecified) PMID:19049874; 6 more | implicated via orthology, IEA based on APP (Hsa); IEA based on APP (Hsa), Aplp2 (Rno), App (Mmu), App (Rno), apl-1 (Cel) | marker via orthology, IEA based on APP (Hsa), App (Rno)
- Spn53F (Serpin 53F): marker via orthology, IEA based on AGT (Hsa) | implicated via orthology, IEA based on Serpinf1 (Rno)
- Tl: implicated via orthology, IEA based on TLR4 (Hsa)
- bsk: marker via orthology, IEA based on MAPK8 (Hsa); IEA based on MAPK10 (Hsa), MAPK9 (Hsa)
- Tehao: implicated via orthology, IEA based on TLR4 (Hsa)
- Jheh1 (Juvenile hormone epoxide hydrolase 1): marker via orthology, IEA based on EPHX1 (Hsa)
- Ace: implicated via orthology, IEA based on ACHE (Hsa), BCHE (Hsa) | marker via orthology, IEA based on BCHE (Hsa)
- Parp1 (Poly-(ADP-ribose) polymerase 1): implicated via orthology, IEA based on PARP1 (Hsa)
- mt:ND1: marker via orthology, IEA based on MT-ND1 (Hsa)
- Pepck1 (Phosphoenolpyruvate carboxykinase 1): implicated via orthology, IEA based on PCK1 (Hsa)
- GstT1: implicated via orthology, IEA based on GSTT1 (Hsa)
- Cyp6a13 (Cytochrome P450 6a13): implicated via orthology, IEA based on ERG11 (Sce)
- Ide: implicated via orthology, IEA based on Ide (Rno) | marker via orthology, IEA based on IDE (Hsa), Ide (Rno)
- sgg: implicated, CEA (P{UAS-sgg.S9A}unspecified) PMID:36399243 | implicated via orthology, IEA based on GSK3B (Hsa), Gsk3b (Rno)
- NLaz: marker via orthology, IEA based on APOD (Hsa)
- CG5665: marker via orthology, IEA based on LPL (Hsa) | implicated via orthology, IEA based on LPL (Hsa); IEA based on LIPC (Hsa), LPL (Hsa)
- Mcr: implicated via orthology, IEA based on A2M (Hsa)
- Nepl5: implicated via orthology, IEA based on ECE1 (Hsa)
- Gs1: marker via orthology, IEA based on GLUL (Hsa)
- CalpA: marker via orthology, IEA based on CAPN1 (Hsa), CAPN2 (Hsa); IEA based on CAPN1 (Hsa)
- Hsp60C: marker via orthology, IEA based on HSPD1 (Hsa) | implicated via orthology, IEA based on Hspd1 (Rno)
- ko: marker via orthology, IEA based on STOX1 (Hsa)
- Ant2: marker via orthology, IEA based on SLC25A4 (Hsa)
- eg (eagle): implicated via orthology, IEA based on ESR1 (Hsa)
- sesB: marker via orthology, IEA based on SLC25A4 (Hsa)
- eEF2: marker via orthology, IEA based on EEF2 (Hsa)
- CG5162: implicated via orthology, IEA based on LPL (Hsa); IEA based on LIPC (Hsa), LPL (Hsa) | marker via orthology, IEA based on LPL (Hsa)
- Hsc70-1: implicated via orthology, IEA based on HSPA1B (Hsa); IEA based on HSPA1A (Hsa)
- Spn28B: implicated via orthology, IEA based on Serpinf1 (Rno) | marker via orthology, IEA based on AGT (Hsa)
- glob1: marker via orthology, IEA based on Hba-a1 (Rno)
- Gs2 (Glutamine synthetase 2): marker via orthology, IEA based on GLUL (Hsa)
- Gycbeta100B: marker via orthology, IEA based on GUCY1B1 (Hsa)
- CkIalpha: marker via orthology, IEA based on CSNK1A1 (Hsa)
- Cdk5: marker via orthology, IEA based on Cdk5 (Rno) | implicated via orthology, IEA based on CDK5 (Hsa)
- Bace: implicated, CEA (P{UAS-Bace.CS}unspecified) PMID:29478851
- CG13133: marker via orthology, IEA based on Hspb1 (Rno)
- nej: marker via orthology, IEA based on EP300 (Hsa)
- CG30016: implicated via orthology, IEA based on TTR (Hsa)
- Cyp9b2: implicated via orthology, IEA based on ERG11 (Sce)
- knk: marker via orthology, IEA based on THBD (Hsa)
- Dcp-1: implicated via orthology, IEA based on CASP7 (Hsa) | marker via orthology, IEA based on CASP3 (Hsa), CASP7 (Hsa), Casp3 (Rno)
- nAChRalpha3: marker via orthology, IEA based on CHRNA4 (Hsa)
- Cdk7: marker via orthology, IEA based on CDK7 (Hsa)
- nAChRalpha7: marker via orthology, IEA based on CHRNA7 (Hsa)
- GstT4 (Glutathione S transferase T4): implicated via orthology, IEA based on GSTT1 (Hsa)
- X11L: implicated via orthology, IEA based on Apba2 (Mmu)
- Clk: implicated via orthology, IEA based on CLOCK (Hsa)
- Klc: implicated via orthology, IEA based on KLC1 (Hsa)
- Ras85D: marker via orthology, IEA based on HRAS (Hsa)
- Shal: implicated, CEC (P{UAS-Shal.P}unspecified) PMID:25774758
- COX7C: marker via orthology, IEA based on COX7C (Hsa)
- CG17919 (uncharacterized protein): marker via orthology, IEA based on PEBP1 (Hsa)
- Damm: marker via orthology, IEA based on CASP5 (Hsa)
- snRNP-U1-70K: marker via orthology, IEA based on SNRNP70 (Hsa)
- hay: marker via orthology, IEA based on ERCC3 (Hsa)
- Try29F: implicated via orthology, IEA based on KLK6 (Hsa)
- Spn88Eb: implicated via orthology, IEA based on Serpinf1 (Rno) | marker via orthology, IEA based on AGT (Hsa)
- dod: implicated via orthology, IEA based on Pin1 (Mmu)
- Dop1R1: marker via orthology, IEA based on DRD1 (Hsa), DRD5 (Hsa)
- Hsf: marker via orthology, IEA based on Hsf1 (Rno)
- LpR2: implicated via orthology, IEA based on LDLR (Hsa), LRP8 (Hsa), VLDLR (Hsa)
- slo: implicated via orthology, IEA based on KCNMA1 (Hsa)
- Spn28F: implicated via orthology, IEA based on Serpinf1 (Rno) | marker via orthology, IEA based on AGT (Hsa)
- nAChRalpha2: marker via orthology, IEA based on CHRNA4 (Hsa)
- Cyp6a14: implicated via orthology, IEA based on ERG11 (Sce)
- Spn31A: implicated via orthology, IEA based on Serpinf1 (Rno) | marker via orthology, IEA based on AGT (Hsa)
- Sod3: marker via orthology, IEA based on SOD1 (Hsa), Sod1 (Rno)
- GstT3: implicated via orthology, IEA based on GSTT1 (Hsa)
- azot: marker via orthology, IEA based on CALML5 (Hsa)
- CG7054: marker via orthology, IEA based on PEBP1 (Hsa)
- Src42A: marker via orthology, IEA based on FYN (Hsa)
- ATP7: marker via orthology, IEA based on Atp7a (Rno)
- TBPH: marker via orthology, IEA based on TARDBP (Hsa)
- Cyp6g2 (Cytochrome P450 6g2): implicated via orthology, IEA based on ERG11 (Sce)
- Nep2: implicated via orthology, IEA based on MME (Hsa), Mme (Mmu); IEA based on MME (Hsa) | marker via orthology, IEA based on Mme (Rno)
- Rpt6: implicated via orthology, IEA based on RPT6 (Sce)
- Plc21C: marker via orthology, IEA based on PLCB1 (Hsa) | implicated via orthology, IEA based on Plcb1 (Mmu)
- Spn43Ab: implicated via orthology, IEA based on SERPINE2 (Hsa)
- Spn85F: marker via orthology, IEA based on SERPINF1 (Hsa)
- CG43366: marker via orthology, IEA based on SERPINF1 (Hsa)
- GstO1: implicated via orthology, IEA based on GSTO1 (Hsa); IEA based on GSTO1 (Hsa), GSTO2 (Hsa)
- Spn47C: marker via orthology, IEA based on AGT (Hsa) | implicated via orthology, IEA based on Serpinf1 (Rno)
- nec: marker via orthology, IEA based on AGT (Hsa) | implicated via orthology, IEA based on Serpinf1 (Rno)
- AnxB9: marker via orthology, IEA based on ANXA5 (Hsa)
- ND-30: marker via orthology, IEA based on NDUFS3 (Hsa)
- arm: marker via orthology, IEA based on CTNNB1 (Hsa), Ctnnb1 (Rno)
- shps: implicated via orthology, IEA based on MAOA (Hsa), MAOB (Hsa)
- alphaTub85E: implicated via orthology, IEA based on TUB3 (Sce)
- Nos: implicated via orthology, IEA based on NOS1 (Hsa), NOS3 (Hsa), Nos2 (Rno); IEA based on NOS3 (Hsa); IEA based on NOS1 (Hsa) | marker via orthology, IEA based on NOS1 (Hsa), NOS2 (Hsa), NOS3 (Hsa)
- CoRest (CoRest): implicated via orthology, IEA based on spr-1 (Cel)
- Nepl7: implicated via orthology, IEA based on ECE1 (Hsa)
- Atf-2: marker via orthology, IEA based on ATF2 (Hsa)
- se: implicated via orthology, IEA based on GSTO1 (Hsa); IEA based on GSTO1 (Hsa), GSTO2 (Hsa)
- sl: marker via orthology, IEA based on PLCG1 (Hsa)
- ND-13B (NADH dehydrogenase (ubiquinone) 13 kDa B subunit): marker via orthology, IEA based on NDUFA5 (Hsa)
- rl (rolled): marker via orthology, IEA based on MAPK1 (Hsa)
- park: marker via orthology, IEA based on PRKN (Hsa)
- fabp (fatty acid binding protein): marker via orthology, IEA based on FABP3 (Hsa)
- CG4461: marker via orthology, IEA based on Hspb1 (Rno)
- Cdc42: marker via orthology, IEA based on CDC42 (Hsa)
- foxo (forkhead box, sub-group O): marker via orthology, IEA based on FOXO3 (Hsa)
- cathD (cathepsin D): implicated via orthology, IEA based on CTSD (Hsa)
- Trhn (Tryptophan hydroxylase neuronal): implicated via orthology, IEA based on TPH1 (Hsa)
- Hsp60D: marker via orthology, IEA based on HSPD1 (Hsa) | implicated via orthology, IEA based on Hspd1 (Rno)
- Cyp6u1: implicated via orthology, IEA based on ERG11 (Sce)
- Nep4: implicated via orthology, IEA based on MME (Hsa); IEA based on MME (Hsa), Mme (Mmu) | marker via orthology, IEA based on Mme (Rno)
- Eaat2: marker via orthology, IEA based on Slc1a2 (Rno)
- CG10298: marker via orthology, IEA based on PEBP1 (Hsa)
- Acadvl (Acyl-CoA dehydrogenase very long chain): marker via orthology, IEA based on ACADVL (Hsa)
- Dronc (Death regulator Nedd2-like caspase): marker via orthology, IEA based on CASP2 (Hsa)
- amx: implicated, CEA (amx<ΔCDS>) PMID:34905536
- Hrb98DE: marker via orthology, IEA based on HNRNPA1 (Hsa), HNRNPA2B1 (Hsa)
- Nepl17: marker via orthology, IEA based on Mme (Rno) | implicated via orthology, IEA based on Mme (Mmu)
- snf: marker via orthology, IEA based on SNRPA (Hsa)
- InR: implicated via orthology, IEA based on Igf1r (Rno) | marker via orthology, IEA based on INSR (Hsa), Igf1r (Rno), Insr (Rno); IEA based on IGF1R (Hsa)
- Pcmt: marker via orthology, IEA based on PCMT1 (Hsa)
- CG4757: implicated via orthology, IEA based on ACHE (Hsa)
- CtsL3: marker via orthology, IEA based on CTSS (Hsa)
- cnc: implicated via orthology, IEA based on NFE2L2 (Hsa) | marker via orthology, IEA based on Nfe2l2 (Rno)
- Spn43Aa: implicated via orthology, IEA based on Serpinf1 (Rno) | marker via orthology, IEA based on AGT (Hsa)
- Octbeta3R: implicated via orthology, IEA based on ADRB3 (Hsa)
- Jhedup: implicated via orthology, IEA based on ACHE (Hsa)
- p38a: marker via orthology, IEA based on Mapk14 (Rno)
- Nep7: marker via orthology, IEA based on Mme (Rno)
- CaMKII: marker via orthology, IEA based on CAMK2A (Hsa)
- GstO3: implicated via orthology, IEA based on GSTO1 (Hsa), GSTO2 (Hsa); IEA based on GSTO1 (Hsa)
- shn (schnurri): implicated via orthology, IEA based on sma-9 (Cel)
- shi: marker via orthology, IEA based on DNM1 (Hsa), Dnm1 (Rno)
- Hmgcr: implicated via orthology, IEA based on HMGCR (Hsa)
- Pepck2: implicated via orthology, IEA based on PCK1 (Hsa)
- pcm: implicated via orthology, IEA based on XRN1 (Hsa)
- CycG: marker via orthology, IEA based on CCNG1 (Hsa)
- vn: marker via orthology, IEA based on NRG1 (Hsa) | implicated via orthology, IEA based on Nrg1 (Rno)
- Mcm2: implicated via orthology, IEA based on MCM2 (Hsa)
- tau: implicated via orthology, IEA based on MAPT (Hsa), Mapt (Mmu), Mapt (Rno); IEA based on MAPT (Hsa) | marker via orthology, IEA based on MAPT (Hsa)
- Snmp1: marker via orthology, IEA based on CD36 (Hsa)
- Cyp6d2: implicated via orthology, IEA based on ERG11 (Sce)
- APP-BP1: marker via orthology, IEA based on NAE1 (Hsa)
- Sox102F: implicated, CEA (P{TRiP.JF02118}unspecified) PMID:28186563
- Tbp (TATA binding protein): marker via orthology, IEA based on TBP (Hsa)
- Ance: implicated via orthology, IEA based on Ace (Rno)
- bb8: marker via orthology, IEA based on GLUD1 (Hsa)
- Jheh2: marker via orthology, IEA based on EPHX1 (Hsa)
- Gss2 (Glutathione synthetase 2): implicated via orthology, IEA based on GSS (Hsa)
- CG34448: marker via orthology, IEA based on LPL (Hsa) | implicated via orthology, IEA based on LIPC (Hsa), LPL (Hsa); IEA based on LPL (Hsa)
- Fis1 (Fission, mitochondrial 1): marker via orthology, IEA based on FIS1 (Hsa)
- ATPsynO: marker via orthology, IEA based on ATP5PO (Hsa)
- lap: implicated, CEA (P{KK109279}unspecified|M{UAS-hMAPT.4R}unspecified) PMID:25241929; CEA (P{GD4725}unspecified|M{UAS-hMAPT.4R}unspecified) PMID:25241929; CEA (P{hsneo}lap<1>|M{UAS-hMAPT.4R}unspecified) PMID:25241929 | marker via orthology, IEA based on SNAP91 (Hsa)
- Mtpbeta: marker via orthology, IEA based on HADHB (Hsa)
- Spn38F: marker via orthology, IEA based on AGT (Hsa) | implicated via orthology, IEA based on Serpinf1 (Rno)
- Nepl21: implicated via orthology, IEA based on Mme (Mmu)
- Gapdh2: implicated via orthology, IEA based on GAPDH (Hsa); IEA based on GAPDH (Hsa), Gapdh (Rno) | marker via orthology, IEA based on GAPDH (Hsa)
- Spn27A: marker via orthology, IEA based on AGT (Hsa) | implicated via orthology, IEA based on Serpinf1 (Rno)
- htl: marker via orthology, IEA based on FGFR1 (Hsa)
- sra: implicated via orthology, IEA based on RCAN1 (Hsa)
- CG18641: implicated via orthology, IEA based on LIPC (Hsa), LPL (Hsa); IEA based on LPL (Hsa) | marker via orthology, IEA based on LPL (Hsa)
- CG8507: implicated via orthology, IEA based on LRPAP1 (Hsa)
- sr: marker via orthology, IEA based on EGR1 (Hsa)
- Spn28Db: marker via orthology, IEA based on AGT (Hsa)
- CG6180: marker via orthology, IEA based on PEBP1 (Hsa)
- bai: marker via orthology, IEA based on TMED10 (Hsa)
- Spn: marker via orthology, IEA based on PPP1R9B (Hsa)
- fw: marker via orthology, IEA based on SELP (Hsa)
- Cyp4ad1: implicated via orthology, IEA based on CYP19A1 (Hsa)
- dlg1: marker via orthology, IEA based on DLG4 (Hsa)
- nAChRalpha1: marker via orthology, IEA based on CHRNA4 (Hsa)
- CG6431: implicated via orthology, IEA based on LIPC (Hsa), LPL (Hsa); IEA based on LPL (Hsa) | marker via orthology, IEA based on LPL (Hsa)
- Octbeta1R: implicated via orthology, IEA based on ADRB3 (Hsa)
- Tom40: implicated, CEA (P{UAS-Tom40.FLAG.HA}unspecified) PMID:36517509
- Droj2: implicated via orthology, IEA based on YDJ1 (Sce)
- Jheh3 (Juvenile hormone epoxide hydrolase 3): marker via orthology, IEA based on EPHX1 (Hsa)
- Snmp2: marker via orthology, IEA based on CD36 (Hsa)
- btl: marker via orthology, IEA based on FGFR1 (Hsa)
- Timp: marker via orthology, IEA based on TIMP2 (Hsa)
- Nepl14: implicated via orthology, IEA based on ECE1 (Hsa) | marker via orthology, IEA based on Mme (Rno)
- gskt (gasket): implicated via orthology, IEA based on GSK3B (Hsa), Gsk3b (Rno)
- Eglp2: marker via orthology, IEA based on AQP4 (Hsa)
- Tace: implicated via orthology, IEA based on ADAM17 (Hsa) | marker via orthology, IEA based on Adam17 (Rno)
- Cyp6d5: implicated via orthology, IEA based on ERG11 (Sce)
- Cyp312a1 (Cytochrome P450 312a1): marker via orthology, IEA based on CYP19A1 (Hsa) | implicated via orthology, IEA based on CYP19A1 (Hsa), ERG11 (Sce)
- ND-ASHI: marker via orthology, IEA based on NDUFB8 (Hsa)
- IRSp53: marker via orthology, IEA based on BAIAP2 (Hsa)
- Nepl15: implicated via orthology, IEA based on Mme (Mmu)
- p38b: marker via orthology, IEA based on Mapk14 (Rno)
- Ank2: implicated, CEA (P{KK104937}unspecified) PMID:31244615; CEA (P{TRiP.JF03374}unspecified) PMID:31244615
- Hsp60A: implicated via orthology, IEA based on Hspd1 (Rno) | marker via orthology, IEA based on HSPD1 (Hsa)
- gig: marker via orthology, IEA based on TSC2 (Hsa)
- Glut1: marker via orthology, IEA based on SLC2A1 (Hsa), SLC2A3 (Hsa)
- ND-B8: marker via orthology, IEA based on NDUFA2 (Hsa)
- Irp-1B: implicated via orthology, IEA based on IREB2 (Hsa)
- spidey: marker via orthology, IEA based on HSD17B3 (Hsa)
- Est-P: implicated via orthology, IEA based on ACHE (Hsa)
- Cyp6a22: implicated via orthology, IEA based on ERG11 (Sce)
- Sirt1: implicated via orthology, IEA based on SIR2 (Sce)
- E(bx): marker via orthology, IEA based on BPTF (Hsa)
- CalpB: marker via orthology, IEA based on CAPN1 (Hsa), CAPN2 (Hsa); IEA based on CAPN1 (Hsa)
- amrt: implicated, CEA (amrt<Δ>) PMID:34905536
- Cyp6a17 (Cytochrome P450 6a17): implicated via orthology, IEA based on ERG11 (Sce)
- Shaw: marker via orthology, IEA based on KCNC4 (Hsa)
- Gdh: marker via orthology, IEA based on GLUD1 (Hsa)
- Cyp6w1: implicated via orthology, IEA based on ERG11 (Sce)
- Pvf1: marker via orthology, IEA based on PDGFB (Hsa)
- bisc: implicated, CEA (bisc<Δ>) PMID:34905536
- Atg6: marker via orthology, IEA based on BECN1 (Hsa)
- N: implicated via orthology, IEA based on lin-12 (Cel)
- Nep3: implicated via orthology, IEA based on ECE1 (Hsa)
- Itpr: marker via orthology, IEA based on ITPR1 (Hsa)
- Ho: implicated via orthology, IEA based on HMOX1 (Hsa)
- Opa1: marker via orthology, IEA based on OPA1 (Hsa)
- CG3107: implicated via orthology, IEA based on CYM1 (Sce)
- Calx: marker via orthology, IEA based on SLC8A1 (Hsa), SLC8A2 (Hsa), SLC8A3 (Hsa)
- Nep1: implicated via orthology, IEA based on MME (Hsa); IEA based on MME (Hsa), Mme (Mmu) | marker via orthology, IEA based on Mme (Rno)
- Decay: marker via orthology, IEA based on CASP3 (Hsa), Casp3 (Rno)
- Nepl18: implicated via orthology, IEA based on Mme (Mmu) | marker via orthology, IEA based on Mme (Rno)
- blw: marker via orthology, IEA based on Atp5f1a (Rno)
- tws: implicated via orthology, IEA based on PPP2R2B (Hsa)
- cocoon: marker via orthology, IEA based on TARDBP (Hsa)
- Apc (APC-like): marker via orthology, IEA based on APC (Hsa)
- fzo: marker via orthology, IEA based on MFN2 (Hsa), Mfn2 (Rno)
- Eglp1: marker via orthology, IEA based on AQP4 (Hsa)
- CG31954: implicated via orthology, IEA based on KLK6 (Hsa)
- CG9010: implicated via orthology, IEA based on GAPDH (Hsa), Gapdh (Rno); IEA based on GAPDH (Hsa) | marker via orthology, IEA based on GAPDH (Hsa)
- Cyp6a21: implicated via orthology, IEA based on ERG11 (Sce)
- Sod1: marker via orthology, IEA based on SOD1 (Hsa), Sod1 (Rno)
- GstT2: implicated via orthology, IEA based on GSTT1 (Hsa)
- LpR1: implicated via orthology, IEA based on LDLR (Hsa), LRP8 (Hsa), VLDLR (Hsa)
- Cyp317a1: implicated via orthology, IEA based on ERG11 (Sce)
- mt:ND4 (mitochondrial NADH-ubiquinone oxidoreductase chain 4): marker via orthology, IEA based on MT-ND4 (Hsa)
- sima: marker via orthology, IEA based on HIF1A (Hsa)
- GstO2: implicated via orthology, IEA based on GSTO1 (Hsa); IEA based on GSTO1 (Hsa), GSTO2 (Hsa)
- chico: marker via orthology, IEA based on IRS1 (Hsa), IRS2 (Hsa); IEA based on IRS1 (Hsa), Irs1 (Rno) | implicated via orthology, IEA based on IRS1 (Hsa)
- Dop2R: marker via orthology, IEA based on DRD2 (Hsa), DRD3 (Hsa)
- Pebp1: marker via orthology, IEA based on PEBP1 (Hsa)
- Cyp6a20: implicated via orthology, IEA based on ERG11 (Sce)
- Meltrin: marker via orthology, IEA based on ADAM2 (Hsa), Adam9 (Rno)
- mt:ND2: implicated via orthology, IEA based on MT-ND2 (Hsa)
- Cyp6v1: implicated via orthology, IEA based on ERG11 (Sce)
- Cyp6a9: implicated via orthology, IEA based on ERG11 (Sce)
- CG34355: marker via orthology, IEA based on THBD (Hsa)
- CanB: implicated via orthology, IEA based on PPP3R1 (Hsa)
- Mrtf: marker via orthology, IEA based on Mrtfa (Rno)
- Spn28Da: implicated via orthology, IEA based on Serpinf1 (Rno) | marker via orthology, IEA based on AGT (Hsa)
- Cyp6a16: implicated via orthology, IEA based on ERG11 (Sce)
- CG7724: marker via orthology, IEA based on HSD3B2 (Hsa)
- nAChRalpha5: marker via orthology, IEA based on CHRNA7 (Hsa)
- Cyp9b1: implicated via orthology, IEA based on ERG11 (Sce)
- dco: implicated via orthology, IEA based on HRR25 (Sce) | marker via orthology, IEA based on CSNK1D (Hsa); IEA based on CSNK1D (Hsa), CSNK1E (Hsa)
- Spn55B: implicated via orthology, IEA based on Serpinf1 (Rno) | marker via orthology, IEA based on AGT (Hsa)
- E2f1: marker via orthology, IEA based on E2F1 (Hsa)
- LRP1: implicated via orthology, IEA based on LRP1 (Hsa), Lrp1 (Mmu) | marker via orthology, IEA based on Lrp1 (Rno)
- CG8299: implicated via orthology, IEA based on KLK6 (Hsa)
- Nct: implicated, CEA (P{UAS-Nct.RNAi.2}unspecified) PMID:28495961 | implicated via orthology, IEA based on NCSTN (Hsa)
- Cyp9f2: implicated via orthology, IEA based on ERG11 (Sce)
- CG5214: implicated via orthology, IEA based on DLST (Hsa)
- Xpd: marker via orthology, IEA based on ERCC2 (Hsa)
- CG12147: marker via orthology, IEA based on CSNK1A1 (Hsa)
- TFAM: implicated via orthology, IEA based on TFAM (Hsa)
- Pi3K21B: implicated via orthology, IEA based on PIK3R1 (Hsa)
- DnaJ-H: implicated via orthology, IEA based on YDJ1 (Sce)
- Pkc53E: marker via orthology, IEA based on PRKCB (Hsa)
- Gapdh1: marker via orthology, IEA based on GAPDH (Hsa) | implicated via orthology, IEA based on GAPDH (Hsa); IEA based on GAPDH (Hsa), Gapdh (Rno)
- Nmdar2 (NMDA receptor 2): marker via orthology, IEA based on GRIN2A (Hsa), GRIN2B (Hsa) | implicated via orthology, IEA based on GRIN2B (Hsa)
- Cyp6a23: implicated via orthology, IEA based on ERG11 (Sce)
- Marf: marker via orthology, IEA based on MFN1 (Hsa), MFN2 (Hsa), Mfn2 (Rno)
- Spn42Dc: implicated via orthology, IEA based on Serpinf1 (Rno)
- Eglp4: marker via orthology, IEA based on AQP4 (Hsa)
- inaC: marker via orthology, IEA based on PRKCB (Hsa)
- IKKbeta: marker via orthology, IEA based on Ikbkb (Rno)
- mei-41: marker via orthology, IEA based on ATR (Hsa)
- alphaSnap: marker via orthology, IEA based on NAPB (Hsa)
- Cyp6a18 (Cytochrome P450 6a18): implicated via orthology, IEA based on ERG11 (Sce)
- CG10163: implicated via orthology, IEA based on LIPC (Hsa), LPL (Hsa); IEA based on LPL (Hsa) | marker via orthology, IEA based on LPL (Hsa)
- Cam: marker via orthology, IEA based on CALM1 (Hsa)
- Nepl12: implicated via orthology, IEA based on ECE1 (Hsa)
- Aldh: implicated via orthology, IEA based on ALDH2 (Hsa)
- B-H2: marker via orthology, IEA based on BARHL1 (Hsa)

Further genes annotated to more specific terms (7):
- cd (cardinal)
- CG10211 (uncharacterized protein)
- cysu (Curly Su)
- grim (grim)
- Khc (Kinesin heavy chain)
- ldd (lipid droplet defective)
- Pxt (Peroxinectin-like)

Disease: Alzheimer's disease
A tauopathy that is characterized by memory lapses, confusion, emotional instability and progressive loss of mental ability and results in progressive memory loss, impaired thinking, disorientation, and changes in personality and mood starting and leads in advanced cases to a profound decline in cognitive and physical functioning and is marked histologically by the degeneration of brain neurons especially in the cerebral cortex and by the presence of neurofibrillary tangles and plaques containing beta-amyloid.
Identifier: DOID:10652
Synonyms: acute confusional senile dementia; AD; Alzheimer dementia (AD); Alzheimer disease; Alzheimer Sclerosis; Alzheimers dementia
Parent terms: is a dementia; is a tauopathy
Child terms with annotated genes: Alzheimer's disease 1 (8); Alzheimer's disease 4 (2); Alzheimer's disease 3 (2); Alzheimer's disease 18 (2); Alzheimer's disease 9 (1)
